# regulation of pro-B cell differentiation

Organism: Homo sapiens
Source: Gene Ontology annotations
Aspect: biological process
Evidence codes: ISS sequence or structural similarity

Any process that modulates the frequency, rate or extent of pro-B cell differentiation.

Genes annotated directly (2):
- FLCN (folliculin): involved in, ISS
- FNIP1 (folliculin interacting protein 1): involved in, ISS

Further genes annotated to more specific terms (4):
NOTCH1 HES1 NUDT21 HES5

Identifier: GO:2000973
Synonyms: regulation of pro-B lymphocyte differentiation
Parent terms: is a regulation of lymphoid progenitor cell differentiation
Regulates: regulates pro-B cell differentiation
Child terms with annotated genes: negative regulation of pro-B cell differentiation (3); positive regulation of pro-B cell differentiation (1)
